# MP:0005014 increased B cell number

Organism: Mus musculus
Source: Enrichr library MGI Mammalian Phenotype 2017
Set type: genes associated with a phenotype

Genes (102):
Bax Scarf1 S1pr2 Bcl2 Vcam1 Lat Ptpn22 Pdzk1 Irf8 Tnfrsf13b Mcph1 Cxcr5 Cdkn1a Ikzf1 Mark2 Crls1 Jak3 Fas Rassf5 Rgs13 Mfng Kit Ifnar1 Tcf3 Lta
Fbn1 Cyld C1ORF159 Sema4d Tnfrsf11b Itgb2 Ptprc Clpp Birc3 Elk4 Tnf Acp2 Bmf Abcg1 Col10a1 Tgfbi Ptpn2 Sphk2 Ighm Tnip1 Prkch Rgs3 Dock2 Rab17 Elf4
Cxcr2 SLCO1A2 Tcra HLA-DQB1 Zscan10 Kdm4c Aire Cdkn2c Sh2b3 Ifngr1 Slc33a1 Atp11a Spta1 Bclaf1 Il6st Bst1 Ncoa3 C1ORF198 Was Clec4d Prkcd Dll1 Rasgrp1 Gmds Dgkz
Bcl2l11 Cyp19a1 Tet2 Ltbr Id3 Alg13 Dynlt2b Tcf7 Sphk1 Vamp3 Lcn2 Mir34a Pdcd1 Tnfaip3 Il10 Pepd Zbtb1 Myc Nfatc2 Pik3c2a Mfap2 Nlrp6 Gnrh1 Apoe Kdm8
Zap70 Ccr2
